PMC10134361-CAM4-12-8083-s004.docx-0-JAK3 JAK3
Homo sapiens, Enrichr library Rummagene kinases

Study: PMC10134361
Set type: gene sets mined from supplementary tables of open-access papers
Resource: https://rummagene.com/

Genes (39):
MAP3K4, MEN1, MITF, MDM4, MECOM, JARID2, MLLT3, MAP2K4, LZTR1, MLLT1, LMO1, MAP2K1, LRP1B, KITLG, MAX, JUN, MCL1, KMT2A, KMT2D, KIF1B, KDM5A, MET, KEAP1, BORCS8-MEF2B, KRAS,
MAP3K1, MLH3, MDM2, MGMT, MEF2B, MLH1, KDR, MAP2K2, LYN, KMT2C, LHCGR, KIT, MED12, KMT2B
